microRNA set: STARD8
Species: Homo sapiens
Database: miEAA, miRTarBase mature

microRNAs (38):
hsa-miR-876-3p hsa-miR-4298 hsa-miR-6867-5p hsa-miR-329-3p hsa-miR-186-5p hsa-miR-3941 hsa-miR-711 hsa-let-7a-2-3p hsa-miR-3122 hsa-miR-1277-5p hsa-miR-511-3p hsa-miR-205-3p hsa-miR-567 hsa-miR-362-3p hsa-miR-323a-5p hsa-miR-5011-5p hsa-miR-656-3p hsa-miR-4789-5p hsa-miR-223-5p hsa-miR-4718 hsa-let-7g-3p hsa-miR-4789-3p hsa-miR-30e-3p hsa-miR-30d-3p hsa-miR-190a-3p
hsa-miR-92a-1-5p hsa-miR-3675-3p hsa-miR-3649 hsa-miR-4425 hsa-miR-1302 hsa-miR-3913-5p hsa-miR-3924 hsa-miR-297 hsa-miR-8485 hsa-miR-603 hsa-miR-125b-5p hsa-miR-6758-3p hsa-miR-30a-3p
